Phenotype: Small basal ganglia
Species: Homo sapiens
Database: Human Phenotype Ontology gene annotations
Description: Decreased size of the basal ganglia.
Identifier: HP:0012697
Parent terms: is a Abnormal basal ganglia morphology

Genes with this phenotype in their diseases (15):
- ADAR (adenosine deaminase RNA specific): Familial infantile bilateral striatal necrosis (ORPHA:225154, occasional)
- CNTNAP1 (contactin associated protein 1): lethal congenital contracture syndrome 7 (OMIM:616286)
- CYB5A (cytochrome b5 type A): Autosomal recessive methemoglobinemia (ORPHA:621, very rare)
- CYB5R3 (cytochrome b5 reductase 3): Autosomal recessive methemoglobinemia (ORPHA:621, very rare)
- FDXR (ferredoxin reductase): Optic atrophy-ataxia-peripheral neuropathy-global developmental delay syndrome (ORPHA:543470, occasional)
- HIBCH (3-hydroxyisobutyryl-CoA hydrolase): Neurodegeneration due to 3-hydroxyisobutyryl-CoA hydrolase deficiency (ORPHA:88639, occasional)
- MDGA2 (MAM domain containing glycosylphosphatidylinositol anchor 2): developmental and epileptic encephalopathy 122 (OMIM:621608, 7/7)
- MT-ATP6 (mitochondrially encoded ATP synthase 6): Familial infantile bilateral striatal necrosis (ORPHA:225154, occasional)
- NANS (N-acetylneuraminate synthase): spondyloepimetaphyseal dysplasia, Genevieve type (OMIM:610442, occasional)
- NUP54 (nucleoporin 54): Familial infantile bilateral striatal necrosis (ORPHA:225154, occasional)
- NUP62 (nucleoporin 62): Familial infantile bilateral striatal necrosis (ORPHA:225154, occasional)
- SLC19A3 (solute carrier family 19 member 3): Infantile spasms-psychomotor retardation-progressive brain atrophy-basal ganglia disease syndrome (ORPHA:263410, very frequent)
- TBCK (TBC1 domain containing kinase): hypotonia, infantile, with psychomotor retardation and characteristic facies 3 (OMIM:616900)
- TUBB3 (tubulin beta 3 class III): Cortical dysgenesis with pontocerebellar hypoplasia due to TUBB3 mutation (ORPHA:300570, occasional)
- VPS13A (vacuolar protein sorting 13 homolog A): Choreoacanthocytosis (ORPHA:2388, occasional)
